Organism: Homo sapiens
Source: Enrichr library DSigDB
Set type: genes related to a drug: targets, kinase assay hits, perturbation signatures and literature links
Resource: http://tanlab.ucdenver.edu/DSigDB/DSigDBv1.0/

Genes (60):
- CYP1A1 (cytochrome P450 family 1 subfamily A member 1)
- SPHK1 (sphingosine kinase 1)
- ABCB1 (ATP binding cassette subfamily B member 1)
- MAPT (microtubule associated protein tau)
- IL1A (interleukin 1 alpha)
- KLF5 (KLF transcription factor 5)
- CCT3 (chaperonin containing TCP1 subunit 3)
- CTSL (cathepsin L)
- ST13 (ST13 Hsp70 interacting protein)
- HSP90AB1 (heat shock protein 90 alpha family class B member 1)
- PPARG (peroxisome proliferator activated receptor gamma)
- GPR183 (G protein-coupled receptor 183)
- CYP3A4 (cytochrome P450 family 3 subfamily A member 4)
- HSPB1 (heat shock protein family B (small) member 1)
- JAK2 (Janus kinase 2)
- TUBB (tubulin beta class I)
- CCL2 (C-C motif chemokine ligand 2)
- TDP1 (tyrosyl-DNA phosphodiesterase 1)
- IL1R1 (interleukin 1 receptor type 1)
- VDR (vitamin D receptor)
- CCL3 (C-C motif chemokine ligand 3)
- MAP3K8 (mitogen-activated protein kinase kinase kinase 8)
- HSPA8 (heat shock protein family A (Hsp70) member 8)
- AR (androgen receptor)
- SKAP2 (src kinase associated phosphoprotein 2)
- HSP90AA1 (heat shock protein 90 alpha family class A member 1)
- CXCL8 (C-X-C motif chemokine ligand 8)
- TGIF1 (TGFB induced factor homeobox 1)
- STK33 (serine/threonine kinase 33)
- DNAJB1 (DnaJ heat shock protein family (Hsp40) member B1)
- HSPD1 (heat shock protein family D (Hsp60) member 1)
- ESR1 (estrogen receptor 1)
- HSPE1 (heat shock protein family E (Hsp10) member 1)
- NR1H4 (nuclear receptor subfamily 1 group H member 4)
- HSPH1 (heat shock protein family H (Hsp110) member 1)
- IL6R (interleukin 6 receptor)
- CD86 (CD86 molecule)
- DPYSL2 (dihydropyrimidinase like 2)
- TNF (tumor necrosis factor)
- GEM (GTP binding protein overexpressed in skeletal muscle)
- IL10 (interleukin 10)
- CCR7 (C-C motif chemokine receptor 7)
- VEGFA (vascular endothelial growth factor A)
- PPID (peptidylprolyl isomerase D)
- ATAD5 (ATPase family AAA domain containing 5)
- NPBWR1 (neuropeptides B and W receptor 1)
- GMNN (geminin DNA replication inhibitor)
- PPIF (peptidylprolyl isomerase F)
- MCHR1 (melanin concentrating hormone receptor 1)
- APP (amyloid beta precursor protein)
- ICAM1 (intercellular adhesion molecule 1)
- TCP1 (t-complex 1)
- AHR (aryl hydrocarbon receptor)
- TSC22D1 (TSC22 domain family member 1)
- ADCY7 (adenylate cyclase 7)
- BAG3 (BAG cochaperone 3)
- PTGES3 (prostaglandin E synthase 3)
- HSPA4 (heat shock protein family A (Hsp70) member 4)
- ARL4C (ARF like GTPase 4C)
- CYP1A2 (cytochrome P450 family 1 subfamily A member 2)

Gene set: albendazole CTD 00007095
